# Activated Stellate cell - Pancreas

Organism: Homo sapiens
Source: Enrichr library HuBMAP ASCTplusB augmented 2022
Set type: marker genes of a cell type
Resource: https://hubmapconsortium.github.io/ccf-asct-reporter/

Genes (101):
SASH1, STON1, COL15A1, AEBP1, CPXM1, PRELP, TLR7, EMID1, EBF3, TAGLN, LMOD1, CTPS2, SEPTIN4, MEDAG, C1S, SLC22A23, CD248, JAM2, ALDH6A1, PRKG1, HLX, APBA2, EMILIN1, RNF122, VCAN,
COLEC11, NKD1, HMCN1, EBF1, MFAP4, HIC1, SCN4B, ITGA8, PGM5, RSPO3, SFRP2, OLFML3, C1RL, NOTCH3, INSR, THBS4, ABCA8, APCDD1, RBMS3, EBF2, LZTS1, C4A, COL4A2, ADGRL3, COL6A3,
TPST2, ZNF423, TNXB, COL5A3, FLT1, ITGA9, COL1A2, C1R, ITGA11, PDLIM3, TCF21, PRDM6, HAND2, LAMA2, CSAD, SMO, THBS2, CCDC80, ADGRA2, GAS7, COL3A1, FBN1, TAFA5, SIRPA, PKNOX2,
NOTCH4, BCAS3, LIMS2, GAS1, FBLN5, SERPINF1, GPM6B, ISLR, IQGAP2, COL6A2, FMO1, CCDC3, ACTA2, TRABD2B, HMBOX1, RFTN2, COL4A1, AOC3, FGF7, CHRD, BOC, MYH11, PDE1A, GASK1B, CTSK,
DDR2
